oral cancer cell
Homo sapiens, TISSUES (Jensen lab), knowledge channel; confidence from 1 to 5

Cancer within the mouth.

Identifier: BTO:0001774
Aspect: BrendaTissueOBO

Genes annotated directly (1):
- MAPK6 (mitogen-activated protein kinase 6): confidence 4, UniProtKB-RC
